Phenotype: impaired balance
Species: Rattus norvegicus
Database: Rat Genome Database, Mammalian Phenotype annotations
Description: reduced ability of an animal to maintain equilibrium
Identifier: MP:0001525
Parent terms: is a abnormal motor coordination/balance

Genes whose perturbation gives this phenotype (3):
- Kcnq1 (potassium voltage-gated channel subfamily Q member 1): PMID:16368876
- Ngly1 (N-glycanase 1): PMID:32259258
- Galt (galactose-1-phosphate uridylyltransferase): PMID:31845342
